Gene list: Programmed Cell Death WP367
Species: Caenorhabditis elegans
Database: WormEnrichr library WikiPathways 2018
Set type: genes taking part in a curated pathway

Genes (18):
- abl-1 (F-actin binding domain-containing protein;Tyrosine-protein kinase;Tyrosine-protein kinase abl-1)
- akt-1 (Serine/threonine-protein kinase akt-1)
- ape-1 (Apoptotic enhancer 1 protein)
- ced-13 (uncharacterized protein)
- ced-3 (Cell death protein 3 subunit p17)
- ced-4 (Cell death protein 4)
- ced-9 (Apoptosis regulator ced-9)
- cep-1 (Transcription factor cep-1)
- clk-2 (Telomere length regulation protein clk-2)
- egl-1 (Programmed cell death activator egl-1)
- egl-38 (Paired box protein 5 homolog)
- fsn-1 (F-box/SPRY domain-containing protein 1)
- gld-1 (Female germline-specific tumor suppressor gld-1)
- gld-3 (Defective in germ line development protein 3)
- hpr-9 (Cell cycle checkpoint control protein;Cell cycle checkpoint protein hpr-9)
- hus-1 (Checkpoint protein)
- mrt-2 (Cell cycle checkpoint protein RAD1 homolog mrt-2)
- pax-2 (Paired box protein 2 homolog)
